# PMC8477010-Table 7.XLSX-C5 BP - Down-Unnamed 6

Organism: Homo sapiens
Source: Enrichr library Rummagene signatures
Set type: gene sets mined from supplementary tables of open-access papers
Resource: https://rummagene.com/

Labelled down (131):
UQCRH NDUFS1 SHMT2 COX6C MT-CO1 SURF1 SDHA COX5A MT-ND1 NDUFB6 ACTN3 NDUFA8 NDUFA1 COX8A ATP5PO MT-ND4 NDUFA13 NDUFA2 MT-ND3 UQCRFS1P1 UQCR10 CYCS SLC25A33 NDUFS4 UQCC2
ATP5ME NDUFC1 COX6A2 COX7A2 NDUFA6 CCNB1 TEFM ATP5F1D COA6 MT-CYB ATP5F1B MT-ATP8 ATP7A NDUFA9 ABCD1 SDHAF2 NDUFA10 MT-ND5 COX7A2L UQCRFS1 RHOA ATP5F1A SNCA UQCC3 DNAJC30
COXFA4 COX7C MT-ND4L FXN COX15 NDUFS7 ATP5MF NDUFV1 UQCRQ NDUFB10 MLXIPL UQCRHL ATP5F1E DNAJC15 ATP5F1EP2 NDUFB5 COX4I1 DLD ATP5PD ATP5PF COX6A1 NDUFAB1 NDUFS2 SLC25A23 SDHC
NDUFS8 ATP5MGL ATP5MC2 NDUFA3 COX7A2P2 ATP5MC3 CDK1 NDUFB8 NDUFB2 NDUFV3 NDUFV2 MT-ND2 PINK1 NDUFC2-KCTD14 NDUFA5 STOML2 CYC1 MSH2 PPIF UQCRC1 NDUFB3 NDUFA7 NDUFB9 NDUFB11 COX7B
NDUFB7 ATP5MG NDUFS6 NDUFC2 NDUFS5 COX10 BID MT-CO2 MT-CO3 PARK7 VCP NDUFAF1 MT-ND6 UQCR11 MT-ATP6 COX5B ATP5F1C NDUFA11 PDE12 CHCHD10 UQCRB MECP2 COX6B1 PGK1 NDUFB4
NDUFS3 NDUFA12 COQ9 SDHD UQCRC2 ATP5MC1

Study: PMC8477010
